Organism: Homo sapiens
Source: Harmonizome dataset CM4AI U2OS Cell Map Protein Localization Assemblies
Set type: biological term
Association: protein-biological term associations from integrated AP-MS interactions and IF imaging
Measurement: association by data aggregation

Genes (19):
- SF3B5 (splicing factor 3b subunit 5)
- KIF20B (kinesin family member 20B)
- DEDD (death effector domain containing)
- ATXN7L2 (ataxin 7 like 2)
- TAF8 (TATA-box binding protein associated factor 8)
- TADA1 (transcriptional adaptor 1)
- USP27X (ubiquitin specific peptidase 27 X-linked)
- SUPT20H (SPT20 homolog, SAGA complex component)
- USP51 (ubiquitin specific peptidase 51)
- TADA3 (transcriptional adaptor 3)
- MBIP (MAP3K12 binding inhibitory protein 1)
- ZZZ3 (zinc finger ZZ-type containing 3)
- ATXN7L1 (ataxin 7 like 1)
- TAF6 (TATA-box binding protein associated factor 6)
- SGF29 (SAGA complex associated factor 29)
- ATXN7 (ataxin 7)
- TAF7L (TATA-box binding protein associated factor 7 like)
- TAF9 (TATA-box binding protein associated factor 9)
- TAF4B (TATA-box binding protein associated factor 4b)

Set: SAGA complex - 2
